negative regulation of cell cycle G1/S phase transition (GO:1902807)
Homo sapiens, miEAA, GO Annotations mature

microRNAs (5):
- hsa-miR-10a-5p
- hsa-miR-873-5p
- hsa-miR-29c-5p
- hsa-miR-503-5p
- hsa-miR-26a-5p
